Organism: Homo sapiens
Source: ChEA3 tissue library, urinary
Content: genes co-expressed with the factor in samples of this tissue

Co-expressed genes (300):
ZNF518A, SETMAR, SIAH1, LRRC37BP1, ZNF596, TMEM260, ZNF718, ZNF154, ZFP90, KIF27, SUGT1, MTERF1, ZNF564, CREB1, CSNK1A1P1, NBPF1, DTWD1, BMS1P2, RP11-295P9.13, USP3, PLGLB1, DCP1A, POLR1HASP, CIBAR1, RP11-252A24.2,
FBXL13, UHRF2P1, CC2D2B, NFATC3, ZNF23, ZNF816, RAB40A, ZNF133, RP11-419C5.2, TAS2R12P, AC002429.5, RP5-1173I20.1, AC007875.2, PARGP1, CSNK1G1, KLHL42, RP11-848G14.2, DET1, GHRL, ZNF137P, FAM231D, VDAC1P8, RP11-495P10.10, RP11-43F13.1, AF011889.5,
ZNF337, GUCY2C, ADAM20P1, ZNF761, CCDC180, NKAPP1, RP4-777O23.3, AC006116.20, MRPS31P5, LRRC7, RP11-113D6.10, RP11-353N4.5, ZNF322, RP11-574K11.31, ERMAP, RP11-381O7.3, ZNF605, MISFA, ZNF550, MRPL35P3, ZNF512, RP11-301M17.1, RP11-504P24.3, PFN1P8, ZC3H12B,
RP11-33B1.1, TPTEP1, PFN1P4, RP11-795F19.5, KLRA1P, TAOK1, YPEL4, AC009120.3, NUDT3, RP11-697N18.3, BMS1P4, RPS3AP34, CEP164P1, ANOS2P, KIF28P, SULT1A3, RPL23AP34, YTHDF3, AC016582.2, BMS1P21, ENPP7P1, AC092835.2, FGF10, RP11-236F9.2, INSL6,
IDSP1, ZNF415, PPP2R2D, ALG1L2, HAPSTR1, RP11-266K4.1, ANTXRLP1, AC144568.4, SMIM8, PRSS51, RP11-303G3.6, OR52H2P, UBXN8, FAM91A3P, HMGN2P28, RP11-403I13.9, RP11-508N22.9, RP11-15H20.8, RP13-33H18.1, CTC-295J13.3, RSU1P3, LA16C-306E5.2, RPL23AP51, GJA9, EIF2AK3,
HMBOX1, BMS1P3, RP11-382B18.5, PRR13P2, AC007272.3, SPDYE1, PPP1R2P1, PGGT1B, TEX21P, RP11-84A14.6, PKD1L3, PPP1R2, MBL1P, LGALS9DP, RP11-472I20.5, PARP4P3, PFN1P3, RP11-815J4.6, FAM238A, GLUD1P2, ARSLP1, DEFB109D, CTD-2313N18.7, RP11-402G3.5, GPR79P,
PPIEL, RP11-407P15.1, SPDYE5, CCDC192, SIGLEC22P, HMGN2P35, CTD-2285G11.1, PGBD4P3, SLC30A5, RP11-885B4.2, TRGV1, SEC22B, POM121L9P, RP11-402G3.3, TRGV2, OR2A1, OR7E13P, RP11-23J9.7, RFPL1, ADAM20, RP11-458D21.5, STRIP1, AGAP4, ZBTB32, CTD-2666L21.1,
NR2E3, HSFY2, RPS21P4, RP11-505K9.4, ZNF790, RP4-614O4.11, XX-FW81066F1.2, AC130709.1, CCDC150P1, H3P4, FAM161B, GOLM2, GANC, RP11-98L12.2, RP11-1023L17.1, RP5-937E21.8, OR2A9P, AC131097.4, FAM184B, RNASE3, ACYP2, HEATR4, RP11-119D9.4, RRN3P2, RP3-465N24.5,
OR5BK1P, CHRNB2, DEFB109B, RP1-152L7.5, RP11-474N8.9, RP11-403P17.5, TPTE2P6, LINC00431, ZNF525, RP11-506K19.1, NBPF3, RP11-369J21.13, MIPEPP3, PLGLB2, CACNB2, RP11-193F5.4, EIF4ENIF1, OR2C3, C3orf86P, RP11-586K12.13, SUGT1P3, SEC16B, OR52V1P, RP1-283E3.4, BP-2171C21.2,
BMS1P17, HCG27, MYOT, AC005779.2, GOLGA8M, PIK3R6, SPTLC1P1, CYP4F29P, BBOF1, RP11-157L3.6, RP11-58C22.1, RP11-77K12.5, ZNF705A, GLUD1P3, CR848007.2, ZNF705EP, TEX12, AGAP10P, ZNF839, PDPR, AC018804.6, SRP54-AS1, EEF1DP7, BMS1P7, RP11-340E6.1,
ARMCX4, SUGT1P1, CYP2G1P, KCNJ13, PFN1P6, RP11-763B22.3, SEPTIN14P19, AC027682.1, AP002884.2, OR5AH1P, FAM187B2P, CTXN2, RP11-15B24.5, OR5E1P, RP11-1223D19.2, AC010547.9, RP11-343C2.9, RP11-12A20.11, RP11-496H1.1, ERVK3-1, AC093642.5, FAM90A2P, AC068279.3, ZNF813, SNRPCP9,
TSSK1B, TRGV3, ZNF845, AC004381.8, LMO7DN, INHCAP, CASP8AP2, GS1-259H13.13, RP11-100G15.12, RP11-73B2.6, RP11-727A23.8, TRBV27, ZNF571, ZNF559-ZNF177, PDPK2P, CCDC196, RP11-50E11.2, RP11-55J15.2, DCUN1D2, ANKRD62P1, DNAAF4, REP15, ZBED5, IQCH, UBE2Q2P16

Transcription factor: ZNF140 (zinc finger protein 140)
